Relations of Homo sapiens EBAG9 in curated interaction databases, through Pathway Commons

EBAG9 interacts with ACBD3 (BioGRID) [PMID 34079125]; ACSL5 (IntAct/BioGRID) [PMID 32296183]; ACTN1 (BioGRID) [PMID 34079125]; ADD1 (BioGRID) [PMID 34079125]; ADD3 (BioGRID) [PMID 34079125]; ANK3 (BioGRID) [PMID 34079125]; ANKRD26 (BioGRID) [PMID 34079125]; AP1B1 (BioGRID) [PMID 34079125]; AP2A1 (BioGRID) [PMID 34079125]; AP2A2 (BioGRID) [PMID 34079125]; AP2B1 (BioGRID) [PMID 34079125]; APBB1 (BioGRID) [PMID 34079125]; APBB2 (BioGRID) [PMID 34079125]; APEX1 (BioGRID) [PMID 28986522]; APOL2 (IntAct/BioGRID) [PMID 32296183]; ARCN1 (BioGRID) [PMID 34079125]; ARFGAP2 (BioGRID) [PMID 34079125]; ARFGAP3 (BioGRID) [PMID 34079125]; ARFGEF1 (BioGRID) [PMID 34079125]; ARFGEF2 (BioGRID) [PMID 34079125]; ARFIP1 (BioGRID) [PMID 34079125]; ARHGAP1 (BioGRID) [PMID 34079125]; ATF2 (BIND) [PMID 15546613]; ATP2B1 (BioGRID) [PMID 34079125]; ATP6V1B2 (BioGRID) [PMID 34079125].
EBAG9 interacts with B3GAT1 (BioGRID) [PMID 34079125]; BET1L (BioGRID) [PMID 34079125]; BNIP3 (IntAct/BioGRID) [PMID 32296183]; BSDC1 (BioGRID) [PMID 34079125]; C14orf180 (IntAct/BioGRID) [PMID 32296183]; CA9 (BioGRID) [PMID 28692057]; CASK (BioGRID) [PMID 34079125]; CAV1 (BioGRID) [PMID 34079125]; CC2D1A (BioGRID) [PMID 34079125]; CDC42BPA (BioGRID) [PMID 34079125]; CDCA3 (BioGRID) [PMID 34079125]; CEMIP2 (BioGRID) [PMID 34079125]; CERT1 (BioGRID) [PMID 34079125]; CFHR5 (IntAct/BioGRID) [PMID 32296183]; CHUK (BIND) [PMID 15808510]; CIAO2A (IntAct/BioGRID) [PMID 32296183]; CLEC4G (IntAct/BioGRID) [PMID 32296183]; CLN6 (IntAct/BioGRID) [PMID 32296183]; CLPTM1 (BioGRID) [PMID 34079125]; COG1 (BioGRID) [PMID 34079125]; COG2 (BioGRID) [PMID 34079125]; COG3 (BioGRID) [PMID 34079125]; COG4 (BioGRID) [PMID 34079125]; COG5 (BioGRID) [PMID 34079125]; COG7 (BioGRID) [PMID 34079125].
EBAG9 interacts with COPA (BioGRID) [PMID 34079125]; COPB1 (BioGRID) [PMID 34079125]; COPB2 (BioGRID) [PMID 34079125]; COPE (BioGRID) [PMID 34079125]; COPG1 (BioGRID) [PMID 34079125]; COPG2 (BioGRID) [PMID 34079125]; CPD (BioGRID) [PMID 34079125]; CPNE8 (BioGRID) [PMID 34079125]; CSNK2A1 (BioGRID) [PMID 35271311]; CTNNB1 (BIND) [PMID 15592430]; CTNND1 (BioGRID) [PMID 34079125]; CUX1 (BioGRID) [PMID 34079125]; CXADR (BioGRID) [PMID 34079125]; DDHD2 (BioGRID) [PMID 34079125]; DDRGK1 (BioGRID) [PMID 34079125]; DENND4C (BioGRID) [PMID 34079125]; DEPDC1B (BioGRID) [PMID 34079125]; DIAPH3 (BioGRID) [PMID 34079125]; DLG1 (BioGRID) [PMID 34079125]; DLG5 (BioGRID) [PMID 34079125]; DMXL1 (BioGRID) [PMID 34079125]; DNAJA1 (BioGRID) [PMID 34079125]; DSC2 (BioGRID) [PMID 34079125]; DSG2 (BioGRID) [PMID 34079125]; DST (BioGRID) [PMID 34079125].
EBAG9 interacts with E2F1 (BIND) [PMID 11799067, 15706352]; E2F2 (BIND) [PMID 15706352]; E2F3 (BIND) [PMID 15706352]; E2F4 (BIND) [PMID 11799067, 15525513, 15706352, 15782160]; EFNB2 (BioGRID) [PMID 34079125]; EFR3A (BioGRID) [PMID 34079125]; EHBP1 (BioGRID) [PMID 34079125]; EMD (BioGRID) [PMID 34079125]; EPB41L2 (BioGRID) [PMID 34079125]; EPB41L3 (BioGRID) [PMID 34079125]; EPB41L5 (BioGRID) [PMID 34079125]; EPHA2 (BioGRID) [PMID 34079125]; EPHA8 (IntAct/BioGRID) [PMID 35384245]; EPN2 (BioGRID) [PMID 34079125]; ERBB2 (BIND) [PMID 15380516]; ERBIN (BioGRID) [PMID 34079125]; ERGIC2 (BioGRID) [PMID 34079125]; ESR1 (BIND) [PMID 15808510]; ESYT2 (BioGRID) [PMID 34079125]; EXOC3 (BioGRID) [PMID 34079125]; EXOC4 (BioGRID) [PMID 34079125]; FAM114A2 (BioGRID) [PMID 34079125]; FAM131B (BioGRID) [PMID 34079125]; FAM135A (BioGRID) [PMID 34079125]; FAM171A1 (BioGRID) [PMID 34079125].
EBAG9 interacts with FAM171A2 (BioGRID) [PMID 34079125]; FAM171B (BioGRID) [PMID 34079125]; FAM83B (BioGRID) [PMID 34079125]; FAM91A1 (BioGRID) [PMID 34079125]; FLOT2 (BioGRID) [PMID 34079125]; FRS2 (BioGRID) [PMID 34079125]; FUBP1 (BIND) [PMID 15502847]; GAK (BioGRID) [PMID 34079125]; GBF1 (BioGRID) [PMID 34079125]; GCC1 (BioGRID) [PMID 34079125]; GCC2 (BioGRID) [PMID 34079125]; GGA3 (BioGRID) [PMID 34079125]; GJA1 (BioGRID) [PMID 34079125]; GJD3 (BioGRID) [PMID 34079125]; GOLGA2 (BioGRID) [PMID 34079125]; GOLGA3 (BioGRID) [PMID 34079125]; GOLGA4 (BioGRID) [PMID 34079125]; GOLGA5 (BioGRID) [PMID 34079125]; GOLGB1 (BioGRID) [PMID 34079125]; GOLPH3 (BioGRID) [PMID 34473204]; GOLPH3L (BioGRID) [PMID 34473204]; GOPC (BioGRID) [PMID 34079125]; GORAB (BioGRID) [PMID 34079125]; GORASP2 (BioGRID) [PMID 34079125]; GOSR1 (BioGRID) [PMID 34079125].
EBAG9 interacts with GOSR2 (BioGRID) [PMID 34079125]; H4C1 (BIND) [PMID 15765097]; H4C11 (BIND) [PMID 15765097]; H4C12 (BIND) [PMID 15765097]; H4C13 (BIND) [PMID 15765097]; H4C14 (BIND) [PMID 15765097]; H4C15 (BIND) [PMID 15765097]; H4C16 (BIND) [PMID 15765097]; H4C2 (BIND) [PMID 15765097]; H4C3 (BIND) [PMID 15765097]; H4C4 (BIND) [PMID 15765097]; H4C5 (BIND) [PMID 15765097]; H4C6 (BIND) [PMID 15765097]; H4C8 (BIND) [PMID 15765097]; H4C9 (BIND) [PMID 15765097]; HDAC1 (BIND) [PMID 15674334]; HGS (BioGRID) [PMID 34079125]; HLA-A (BioGRID) [PMID 34079125]; HLA-C (BioGRID) [PMID 34079125]; HOOK3 (BioGRID) [PMID 34079125]; HSD3B7 (BioGRID) [PMID 34079125]; HSPA12A (BioGRID) [PMID 34079125]; IFI35 (BIND) [PMID 15380516]; IFNGR1 (BioGRID) [PMID 34079125]; IFT20 (BioGRID) [PMID 34079125].
EBAG9 interacts with IGF2R (BioGRID) [PMID 34079125]; IRS4 (BioGRID) [PMID 34079125]; ITGB1 (BioGRID) [PMID 34079125]; ITM2B (BioGRID) [PMID 34079125]; JPH1 (BioGRID) [PMID 34079125]; JUN (BIND) [PMID 15546613]; JUP (BioGRID) [PMID 34079125]; KIDINS220 (BioGRID) [PMID 34079125]; KIRREL1 (BioGRID) [PMID 34079125]; LAMP2 (BioGRID) [PMID 34079125]; LAMP3 (BioGRID) [PMID 34079125]; LMAN1 (BioGRID) [PMID 34079125]; LNPEP (BioGRID) [PMID 34079125]; LRBA (BioGRID) [PMID 34079125]; LSR (BioGRID) [PMID 34079125]; MAP4K4 (BioGRID) [PMID 34079125]; MAP4K5 (BioGRID) [PMID 34079125]; MARK2 (BioGRID) [PMID 34079125]; MARK3 (BioGRID) [PMID 34079125]; MGLL (IntAct/BioGRID) [PMID 32296183]; MON2 (BioGRID) [PMID 34079125]; MPP7 (BioGRID) [PMID 34079125]; MRPS11 (BioGRID) [PMID 34079125]; MTMR6 (BioGRID) [PMID 34079125]; MTMR9 (BioGRID) [PMID 34079125].
EBAG9 interacts with MYC (BIND) [PMID 15856024]; NCLN (BioGRID) [PMID 34079125]; NCOA3 (BIND) [PMID 15808510]; NDC1 (BioGRID) [PMID 34079125]; NECTIN2 (BioGRID) [PMID 34079125]; NEDD4 (BioGRID) [PMID 19953087]; NEO1 (BioGRID) [PMID 34079125]; NFATC2 (BIND) [PMID 15897878]; NOTCH2 (BioGRID) [PMID 34079125]; NUMB (BioGRID) [PMID 34079125]; NUP155 (BioGRID) [PMID 34079125]; OCLN (BioGRID) [PMID 34079125]; OCRL (BioGRID) [PMID 34079125]; OR10AG1 (IntAct/BioGRID) [PMID 32296183]; ORC2 (BIND) [PMID 15910003]; ORMDL1 (IntAct/BioGRID) [PMID 32296183]; OTULINL (BioGRID) [PMID 31056421]; PAK4 (BioGRID) [PMID 34079125]; PALM2AKAP2 (BioGRID) [PMID 34079125]; PARD3 (BioGRID) [PMID 34079125]; PCDH7 (BioGRID) [PMID 34079125]; PDXDC1 (BioGRID) [PMID 34079125]; PEAK1 (BioGRID) [PMID 34079125]; PEX16 (IntAct/BioGRID) [PMID 32296183]; PHACTR4 (BioGRID) [PMID 34079125].
EBAG9 interacts with PI4KA (BioGRID) [PMID 34079125]; PI4KB (BioGRID) [PMID 34079125]; PIK3R1 (BioGRID) [PMID 34079125]; PKHD1 (BioGRID) [PMID 34079125]; PKP4 (BioGRID) [PMID 34079125]; PLD3 (BioGRID) [PMID 34079125]; PLEKHA1 (BioGRID) [PMID 34079125]; PLEKHA5 (BioGRID) [PMID 34079125]; POLR2A (BIND) [PMID 15808510, 15899964]; PPFIA1 (BioGRID) [PMID 34079125]; PPFIBP1 (BioGRID) [PMID 34079125]; PPP1R37 (BioGRID) [PMID 34079125]; PRAF2 (IntAct/BioGRID) [PMID 32296183]; PRKCD (BIND) [PMID 12805378]; PTPN13 (BioGRID) [PMID 34079125]; PTPN14 (BioGRID) [PMID 34079125]; RAB11FIP1 (BioGRID) [PMID 34079125]; RAB11FIP5 (BioGRID) [PMID 34079125]; RAB12 (BioGRID) [PMID 34079125]; RAB3GAP1 (BioGRID) [PMID 34079125]; RAB3GAP2 (BioGRID) [PMID 34079125]; RAB9A (BioGRID) [PMID 34079125]; RABL3 (BioGRID) [PMID 34079125]; RARA (BIND) [PMID 12805378]; RASAL2 (BioGRID) [PMID 34079125].
EBAG9 interacts with RBL2 (BIND) [PMID 15525513]; REEP6 (IntAct/BioGRID) [PMID 32296183]; REST (BIND) [PMID 15035981]; RGP1 (BioGRID) [PMID 34079125]; RIC1 (BioGRID) [PMID 34079125]; ROBO1 (BioGRID) [PMID 34079125]; ROR2 (BioGRID) [PMID 34079125]; RPS27A (BioGRID) [PMID 34079125]; RPS27L (BioGRID) [PMID 34079125]; SAR1A (BioGRID) [PMID 35844135]; SAR1B (BioGRID) [PMID 35844135]; SCAMP1 (BioGRID) [PMID 34079125]; SCAMP3 (BioGRID) [PMID 34079125]; SCFD1 (BioGRID) [PMID 34079125]; SCOC (BioGRID) [PMID 34079125]; SCRIB (BioGRID) [PMID 34079125]; SCYL1 (BioGRID) [PMID 34079125]; SCYL2 (BioGRID) [PMID 34079125]; SCYL3 (BioGRID) [PMID 34079125]; SEC16A (BioGRID) [PMID 34079125]; SEC22B (BioGRID) [PMID 34079125]; SEC23A (BioGRID) [PMID 34079125]; SEC23B (BioGRID) [PMID 34079125]; SEC23IP (BioGRID) [PMID 34079125]; SEC24A (BioGRID) [PMID 34079125].
EBAG9 interacts with SEC24B (BioGRID) [PMID 34079125]; SEC31A (BioGRID) [PMID 34079125]; SEC61B (BioGRID) [PMID 32788342]; SEC62 (BioGRID) [PMID 34079125]; SIRT2 (BioGRID) [PMID 34079125]; SLC12A2 (BioGRID) [PMID 34079125]; SLC30A1 (BioGRID) [PMID 34079125]; SLC30A2 (IntAct/BioGRID) [PMID 32296183]; SLC30A5 (BioGRID) [PMID 34079125]; SLC30A6 (BioGRID) [PMID 34079125]; SLC33A1 (BioGRID) [PMID 34079125]; SLC35A1 (IntAct/BioGRID) [PMID 32296183]; SLC35A4 (IntAct/BioGRID) [PMID 32296183]; SLC35B4 (IntAct/BioGRID) [PMID 32296183]; SLC38A1 (BioGRID) [PMID 34079125]; SLC38A2 (BioGRID) [PMID 34079125]; SLC3A2 (BioGRID) [PMID 34079125]; SLC4A7 (BioGRID) [PMID 34079125]; SLC6A15 (BioGRID) [PMID 34079125]; SLC6A8 (BioGRID) [PMID 34079125]; SLC7A5 (BioGRID) [PMID 34079125]; SMAP2 (BioGRID) [PMID 34079125]; SMARCA4 (BIND) [PMID 15035981]; SMARCC2 (BIND) [PMID 15035981]; SMCR8 (BioGRID) [PMID 34079125].
EBAG9 interacts with SMPD4 (BioGRID) [PMID 34079125]; SNAP23 (BioGRID) [PMID 34079125]; SNAP47 (BioGRID) [PMID 34079125]; SNAPIN (BIND/HPRD) [PMID 15635093]; SNX6 (BioGRID) [PMID 34079125]; SP1 (BIND) [PMID 15674334]; SPRY4 (BioGRID) [PMID 34079125]; SPTAN1 (BioGRID) [PMID 34079125]; SSR1 (BioGRID) [PMID 34079125]; STAM2 (BioGRID) [PMID 34079125]; STEAP3 (BioGRID) [PMID 34079125]; STOM (BioGRID) [PMID 34079125]; STX1A (IntAct/BioGRID) [PMID 32296183]; STX2 (IntAct/BioGRID) [PMID 32296183]; STX3 (IntAct/BioGRID) [PMID 32296183]; STX5 (BioGRID) [PMID 34079125]; SURF4 (BioGRID) [PMID 34079125]; SYAP1 (BioGRID) [PMID 34079125]; TACC1 (BioGRID) [PMID 34079125]; TAF1 (BIND) [PMID 15899964]; TBC1D22B (BioGRID) [PMID 34079125]; TCF7L2 (BIND) [PMID 16007074]; TFG (BioGRID) [PMID 34079125]; TFRC (BioGRID) [PMID 34079125]; TGOLN2 (IntAct/BioGRID) [PMID 29568061].
EBAG9 interacts with TJAP1 (BioGRID) [PMID 34079125]; TMEM107 (IntAct/BioGRID) [PMID 32296183]; TMEM115 (BioGRID) [PMID 34079125]; TMEM165 (BioGRID) [PMID 34079125]; TMEM17 (IntAct/BioGRID) [PMID 26638075]; TMEM216 (IntAct/BioGRID) [PMID 26638075]; TMEM87A (BioGRID) [PMID 34079125]; TMF1 (BioGRID) [PMID 34079125]; TMT1A (BioGRID) [PMID 34079125]; TP53 (BIND) [PMID 14623878, 15607964, 15674334]; TPD52L2 (BioGRID) [PMID 34079125]; TPRG1 (IntAct/BioGRID) [PMID 32296183]; TRAF3IP3 (IntAct/BioGRID) [PMID 32296183]; TRAPPC11 (BioGRID) [PMID 34079125]; TRAPPC12 (BioGRID) [PMID 34079125]; TRAPPC8 (BioGRID) [PMID 34079125]; TRIP11 (BioGRID) [PMID 34079125]; UBA52 (BioGRID) [PMID 34079125]; UBB (BioGRID) [PMID 34079125]; UBC (BioGRID) [PMID 34079125]; UNC5B (BioGRID) [PMID 34079125]; USO1 (BioGRID) [PMID 34079125]; USP33 (BioGRID) [PMID 34079125]; VAMP2 (BioGRID) [PMID 34079125]; VAMP3 (BioGRID) [PMID 34079125].
EBAG9 interacts with VAMP4 (BioGRID) [PMID 34079125]; VANGL1 (BioGRID) [PMID 34079125]; VANGL2 (BioGRID) [PMID 34079125]; VAPA (IntAct/BioGRID) [PMID 32296183]; VAPB (IntAct/BioGRID) [PMID 32296183]; VPS13B (BioGRID) [PMID 34079125]; VPS45 (BioGRID) [PMID 34079125]; VPS51 (BioGRID) [PMID 34079125]; VPS53 (BioGRID) [PMID 34079125]; VRK2 (BioGRID) [PMID 34079125]; WASHC4 (BioGRID) [PMID 34079125]; WDR11 (BioGRID) [PMID 34079125]; WDR41 (BioGRID) [PMID 34079125]; WDR6 (BioGRID) [PMID 34079125]; XPR1 (BioGRID) [PMID 34079125]; XRCC5 (BIND) [PMID 15910003]; YKT6 (BioGRID) [PMID 34079125]; ZBTB17 (BIND) [PMID 15856024]; ZC3HAV1 (BioGRID) [PMID 34079125]; ZDHHC5 (BioGRID) [PMID 34079125]; ZFPL1 (BioGRID) [PMID 34079125]; ZNF236 (BIND) [PMID 15897878].